Organism: Homo sapiens
Source: Harmonizome dataset COMPARTMENTS Curated Protein Localization Evidence Scores
Set type: cellular component
Association: protein-cellular component associations by integrating evidence from manual literature curation
Measurement: association by literature curation

Genes (530):
YME1L1, COX18, COX10, COX15, TMEM70, ATF2, SLC25A20, NDUFA6, NDUFA7, COXFA4, MCU, NDUFV2, ATP5MC3, ATP5MC2, CYP27B1, LGALS3, TIMM10, STOML2, COQ7, SMDT1, RNF5, NDUFA5, NDUFA2, HSD3B1, HSD3B2,
UCP1, HADHB, MT-ATP8, MARCHF5, NME4, MFF, SLC25A3, NNT, SIRT5, NDUFA3, NDUFA1, NDUFA8, NDUFA9, COA1, COA3, VAMP1, VRK2, JMJD7-PLA2G4B, UQCRFS1, PHB1, REEP1, AIFM2, SDHA, SDHC, SDHB,
SDHD, TOMM5, CPT2, CPOX, GATM, UQCRB, UQCRH, MAPK8IP1, NDUFAF5, NDUFAF4, NDUFAF6, NDUFAF1, NDUFAF3, TIMM50, MAVS, UQCRQ, PRELID1, LETM1, ATAD3A, NDUFB9, NDUFB8, NDUFB7, NDUFB6, NDUFB5, NDUFB4,
NDUFB3, NDUFB2, TXNDC12, TOMM20, SLC25A22, SLC25A21, SLC25A26, SLC25A27, MICU2, MICU1, SORD, GK, FBXL4, NDUFB1, TMEM11, COX8C, COX8A, ABCB10, RNF185, CYCS, DDX3X, NDUFV3, NDUFV1, MCUR1, TIMM21,
ATP5PB, AIFM1, VAT1, MUL1, TOMM34, CYP11A1, NDUFC1, NDUFC2, NDUFAB1, MYOC, CYC1, CEP89, SUOX, NDUFB11, NDUFB10, HTRA2, ATP5MC1, RNF144B, FKBP8, PI4KB, ETFDH, STX17, ASPNAT, SLC25A2, SLC25A1,
SLC25A6, SLC25A5, SLC25A4, VDAC3, ACSL4, MCUB, MTFP1, SLC8B1, FPGS, PNPT1, COX4I1, UQCRC2, UQCRC1, CISD2, SRC, TIMM17B, TIMM17A, BAX, BAD, COX4I2, DNM1L, ZFYVE1, BNIP3, IMMT, TRIAP1,
CYB5R3, CYP11B2, CYP11B1, TRAP1, TIMM23, PMPCA, ATP5MG, DMPK, REXO2, SLC25A19, SLC25A15, SLC25A11, SLC25A10, COX6B2, BID, NDUFA10, COX7A2, COX7A1, UCP2, NDUFS1, NDUFS2, NDUFS3, NDUFS4, NDUFS5, NDUFS6,
NDUFS7, NDUFS8, RAB11FIP5, PLA2G4B, RHOT1, FIS1, MIEF2, MIEF1, RPS6KB1, PINK1, ARL2BP, BCL2L1, OXA1L, COX6A2, CYP27A1, COX6A1, COQ4, COX6C, RHOT2, DHFR2, ATP5F1D, ATP5F1E, ATP5F1B, ATP5PO, ATP5PD,
ATP5ME, ATP5PF, JMJD7, ACADVL, ALAS2, ALDH18A1, ATP5F1A, ABCG2, RSAD2, GFER, CHKB, RMDN3, CKMT1B, CKMT1A, CKMT2, SLC25A32, SLC25A31, COX5B, COX5A, SPART, SPATA18, BCL2, BOK, MCL1, ATP5F1C,
C19orf12, BLOC1S1, OPA1, LRRK2, TTC19, GDAP1, HK1, HK2, ABCB6, ABCB7, MAOA, MAOB, ARL2, PLD6, CHCHD4, CHCHD6, TYMS, TIMM44, CANX, MSTO1, SHMT2, UBIAD1, USP30, STARD13, MTG2,
ATP5MF, ACAD11, MTG1, OMA1, AK2, FECH, FUNDC1, ERAL1, DIABLO, NDUFA12, NDUFA13, NDUFA11, UQCR11, MPV17, HADHA, IMMP2L, BNIP3L, GPER1, ATP5MK, TIMM22, ABCF2, SLC25A12, CYP24A1, TOMM7, PMAIP1,
KMO, ABCB8, SLC25A13, TSPO, SQOR, HCCS, PHB2, CPT1A, BCS1L, BBC3, CASP8, UCP3, DHODH, PANK2, ATP5MJ, STING1, AIFM3, BMF, SOD1, PARL, L2HGDH, TIMM13, AGPAT5, VDAC2, CDS2,
CYB5A, PPOX, TIMM10B, COASY, ADAP2, TAMM41, PPP2R2B, ACACB, VDAC1, UQCR10, ACSL1, SLC9B2, COX7B, COX7C, CHCHD3, SLC25A16, ATCAY, MTX2, STAR, COX6B1, MFN2, COX7A2L, UQCC2, BCL2L11, TAFAZZIN,
CRLS1, GPAT2, TOMM22, NLRX1, TOMM40, IFI27, MOAP1, OGDH, GPAM, PLA2G4A, TIMM9, SURF1, GPD2, COQ2, CLPX, TIMM8B, RAF1, MGARP, SAMM50, TIMM8A, PGS1, TOMM70, PRODH, PGR, BCL2L10,
BRI3BP, DUSP21, MYO19, SLC25A38, MRS2, SLC25A39, SLC25A53, SLC25A18, HIGD2A, IMMP1L, FGR, SNN, ST20, THEM4, CRAT, TOMM40L, COX11, SLC25A14, SPNS1, MTX1, GK3, ROMO1, HSPD1, MFN1, CIDEA,
SLC44A1, SLC25A44, HIGD1A, SPATA19, DMAC2L, BCL2A1, MTHFD2L, ACSL3, ACSL6, ACSL5, GHITM, TMEM126A, MTARC2, MTARC1, MTCH1, MTCH2, PTPMT1, GK2, PRELID3A, PRELID3B, SLC25A33, SLC25A30, SLC25A52, BAK1, CYB5B,
SLC25A51, SLC25A36, SLC25A37, MTX3, SLC25A34, SLC25A35, MGST1, PRELID2, MPC1, MPC2, LETMD1, MTOR, ATAD3B, PGAM5, SLC25A40, SH3GLB1, CPT1C, APOOL, PSEN2, SLC25A25, SLC25A28, SDHAF3, SLC25A23, SFXN4, SLC25A41,
SLC25A42, SLC25A43, SLC25A48, MLXIP, SLC25A24, EXOG, SLC25A46, SLC25A45, COQ10B, COQ10A, GIMAP5, DNAJC19, MICOS10, DNAJC15, NOA1, GUF1, CHDH, AKAP1, SLC25A29, BCL2L2, CISD1, PSEN1, LETM2, SLC25A47, ATP5F1EP2,
SYNJ2BP, ASS1, PC, SUCLG1, CPS1, BIK, HADH, FDXR, NPHS1, ABCA8, ACADL, MDH2, POLG, GPX4, SFXN5, SARM1, MCCC1, SFXN2, DHRS1, WASF1, SFXN1, CABS1, GOT2, CNP, ABCD3,
APEX2, PDK4, AFG3L2, ACAA2, HSD17B8, TXNIP, LYN, FAHD1, GJA1, FNDC1, PAM16, ANXA1, OTC, MRPL17, LDHD, HAAO, ABCA12, TOMM6, ARMCX3, SLC3A1, PMPCB, SNPH, EPHA4, PPIF, SCO1,
HERC2, TST, COX17, COX16, HSD17B10, OCIAD2, DTYMK, GSTK1, GCDH, ACAT1, HMGCL, GRPEL2, SCO2, HMGCS2, TIMM23B, SOX10, CAT, COX7B2, IDH2, CIAPIN1, BDH1, MPST, ACADS, NIPSNAP1, ECI1,
EFHD1, ALDH3A2, SOD2, DNAJC11, TOMM20L

Gene list: mitochondrial envelope
The double lipid bilayer enclosing the mitochondrion and separating its contents from the cell cytoplasm; includes the intermembrane space. (Gene Ontology, GO_0005740)
